RARG (retinoic acid receptor gamma)
Homo sapiens, DoRothEA, low-confidence levels D and E

Confidence scale: A (highest, curated) to E (lowest, predicted from motifs or co-expression)

Confidence D, positive mode of regulation (52):
ALPP AMH ARR3 BCL2 BGLAP CCND1 CDH13 CETP CRABP2 CYP19A1 CYP26A1 FBP2 FGFR1 FOLR2 FOXC1 GPRC5A GREB1 GSTP1 HAS2 IBSP ICAM1 IL2 INS JUN KHSRP
KLF5 MAPK1 MIF MYC NCOA1 NCOA3 NCOR1 NKX2-1 PLAAT4 PNRC1 POU1F1 PTHLH RARB RPE65 S100A8 S100A9 SERPINF1 SFTPB SLC5A5 SMARCA1 SMARCA2 TFF1 TG TGM1 THBD
THPO TPO
